Organism: Homo sapiens
Source: Rat Genome Database disease ontology annotations
Evidence codes: EXP inferred from experiment; IAGP association of genotype and phenotype

Genes annotated directly (2):
- EVC (EvC ciliary complex subunit 1): EXP from CTD; IAGP from ClinVar; IAGP from OMIM; 12 more
- EVC2 (EvC ciliary complex subunit 2): EXP from CTD; IAGP from ClinVar; IAGP from OMIM; 12 more

Disease: Weyers acrofacial dysostosis
An acrofacial dysostosis characterized by dental anomalies, nail dystrophy, postaxial polydactyly, and mild short stature that has material basis in heterozygous mutation in the genes EVC2 or EVC on chromosome 4p16.2.
Identifier: DOID:0111571
Synonyms: acrodental dysostosis of Weyers; acrofacial dysostosis of Weyers; acrofacial dysostosis, Weyers type; Curry Hall syndrome; WAD; Weyers acrodental dysostosis
Parent terms: is a autosomal dominant disease; is a acrofacial dysostosis; is a Congenital Limb Deformities; is a Multiple Abnormalities; is a Tooth Abnormalities
